microRNA set: NONHSAG018109
Species: Homo sapiens
Database: miEAA, NPInter mature

microRNAs (3):
- hsa-miR-299-3p
- hsa-miR-331-3p
- hsa-miR-339-5p
